Organism: Rattus norvegicus
Source: Gene Ontology annotations
Aspect: molecular function
Evidence codes: IBA biological aspect of ancestor; IDA direct assay; IEA electronic annotation; IPI physical interaction; ISO sequence orthology; ISS sequence or structural similarity

Genes annotated directly (14):
- Fus (Fus RNA binding protein): enables, IPI with RGD:11250 PMID:9440806
- Hmga1 (high mobility group AT-hook 1): enables, ISS; ISO
- Ncoa1: enables, IPI with Rxra PMID:15234273
- Ncoa2: enables, IPI with Rxra PMID:15234273
- Ncoa6: enables, IPI with RGD:736929 PMID:10866662
- Ncor1: enables, IPI with Rxra PMID:15234273; ISO
- Ncor2: enables, IPI with Rxra PMID:15234273
- Nr0b2: enables, IPI with RGD:11250 PMID:9003453
- Nr1h2: enables, IDA PMID:7892230; IPI with Rxra PMID:7971966; IEA; ISO
- Nr1h3: enables, IPI with RGD:736929 PMID:7935418; IEA
- Nrip1: enables, IBA; ISO
- Psmc3ip (PSMC3 interacting protein): enables, IDA PMID:11739747
- Rarb (retinoic acid receptor, beta): enables, IPI with Rxra PMID:15234273
- Sumo2 (small ubiquitin-like modifier 2): enables, IDA PMID:19850744

Genes annotated directly: enables, ISO (9):
- Med25 (mediator complex subunit 25)
- Tacc1 (transforming, acidic coiled-coil containing protein 1)
- Vdr (vitamin D receptor)
- Nr1h4
- Arid5a (AT-rich interaction domain 5A)
- Nsd1
- Uimc1 (ubiquitin interaction motif containing 1)
- Rarg (retinoic acid receptor, gamma)
- Pparg (peroxisome proliferator-activated receptor gamma)

GO term: nuclear retinoid X receptor binding
Binding to a nuclear retinoid X receptor.
Identifier: GO:0046965
Synonyms: RXR binding
Parent terms: is a nuclear retinoic acid receptor binding
